Motor neurons
Mus musculus, PanglaoDB

Organ: Brain
Germ layer: Ectoderm

Canonical markers (2):
Isl1, Mnx1

Other markers (12):
Chat En1 Evx1 Evx2 Fgf1 Isl2 Lhx3 Ngfr Nkx6-1 Reg2 Sim1 Vsx2
